Organism: Homo sapiens
Source: miEAA, NPInter mature

microRNAs (54):
- hsa-miR-675-3p
- hsa-miR-138-2-3p
- hsa-miR-1200
- hsa-miR-491-3p
- hsa-miR-1245a
- hsa-miR-515-3p
- hsa-miR-320e
- hsa-miR-505-3p
- hsa-miR-138-1-3p
- hsa-miR-19b-1-5p
- hsa-miR-586
- hsa-miR-1324
- hsa-miR-3166
- hsa-miR-19a-3p
- hsa-miR-519e-3p
- hsa-miR-877-3p
- hsa-miR-3126-3p
- hsa-miR-103a-2-5p
- hsa-miR-34a-3p
- hsa-miR-1251-5p
- hsa-miR-501-3p
- hsa-miR-1184
- hsa-miR-576-3p
- hsa-miR-3065-3p
- hsa-miR-2909
- hsa-miR-122-3p
- hsa-miR-583
- hsa-miR-590-3p
- hsa-miR-20a-3p
- hsa-miR-770-5p
- hsa-miR-144-3p
- hsa-miR-3162-5p
- hsa-miR-600
- hsa-miR-34c-3p
- hsa-miR-502-3p
- hsa-miR-29a-3p
- hsa-miR-16-1-3p
- hsa-miR-607
- hsa-miR-512-3p
- hsa-miR-3120-3p
- hsa-miR-106a-3p
- hsa-miR-4270
- hsa-miR-466
- hsa-miR-107
- hsa-miR-499a-3p
- hsa-miR-2116-3p
- hsa-miR-1183
- hsa-miR-33a-3p
- hsa-miR-545-3p
- hsa-miR-455-3p
- hsa-miR-3163
- hsa-miR-33b-3p
- hsa-miR-340-3p
- hsa-miR-1228-3p

microRNA set: SHCBP1
